Organism: Homo sapiens
Source: CellMarker 2.0
Tissue: Fetal kidney
Condition: normal

Marker genes (2):
- SOX9 (SRY-box transcription factor 9): experiment (PMID 30789893)
- POU3F3 (POU class 3 homeobox 3): experiment (PMID 30789893)

Cell type: Distal tubular cell, Fetal kidney
Papers: Single-cell transcriptomics reveals gene expression dynamics of human fetal kidney development. PLoS biology 2019 (PMID 30789893)
